microRNA set: MMP8
Species: Homo sapiens
Database: miEAA, miRTarBase mature

microRNAs (2):
hsa-miR-26b-5p, hsa-miR-539-5p
